# Tetrahydrobiopterin deficiency

Organism: Homo sapiens
Source: Enrichr library Rare Diseases GeneRIF Gene Lists
Set type: genes associated with a disease
Resource: https://www.ncbi.nlm.nih.gov/gene/about-generif

Genes (35):
GPX3, PPARG, PAH, HNF1B, MTR, MTRR, ALB, NOS3, SPR, APOE, AKR1C3, PRL, GHRL, MTHFR, QDPR, AKR1B1, DHFR, DMD, GALT, KLF1, GCH1, HEXB, ACADM, NOS2, DNAJC12,
S100B, SERPINA1, MAOB, PCBD1, ASS1, FOLH1, APOB, FXYD2, PTS, CEBPA
